Organism: Drosophila melanogaster
Source: Gene Ontology annotations
Aspect: cellular component
Evidence codes: EXP inferred from experiment; IBA biological aspect of ancestor; IDA direct assay; IEA electronic annotation; IMP mutant phenotype; ISS sequence or structural similarity; NAS non-traceable author statement

Genes annotated directly (27):
- Cad99C (Cadherin 99C): located in, EXP PMID:25639794; IEA
- ClC-c (Chloride channel-c): is active in, IBA | located in, IEA
- cold (coiled): located in, EXP PMID:20570942; IEA
- Delta (delta): located in, EXP PMID:20176925; IEA
- fab1 (fab1 kinase): is active in, IBA | located in, IEA
- FIG4 (FIG4 phosphoinositide 5-phosphatase): located in, ISS
- gol (goliath): located in, EXP PMID:23353890; IEA
- gzl (godzilla E3 ubiquitin protein ligase): located in, EXP PMID:23353890; IEA
- l(2)gd1 (lethal (2) giant discs 1): located in, IDA PMID:33349255
- Mvb12 (Multivesicular body subunit 12): located in, NAS PMID:19571114
- Osi15 (Osiris 15): located in, IDA PMID:36689473
- Osi17 (Osiris 17): located in, IDA PMID:38367779
- Osi19 (Osiris 19): located in, IDA PMID:36689473
- Osi23 (Osiris 23): located in, IDA PMID:31006566
- Osi9 (Osiris 9): located in, IDA PMID:36689473
- Pi3K68D (Phosphatidylinositol 3-kinase 68D): located in, IDA PMID:22648168
- PLCXD (Phosphatidylinositol-specific phospholipase C X domain containing): located in, IMP PMID:31118240
- Pten (Phosphatase and tensin homolog): located in, IMP PMID:31118240
- Rab23 (Rab23): is active in, IBA | located in, IEA
- rush (rush hour): located in, EXP PMID:22160599; IEA
- Ser (Serrate): located in, EXP PMID:20176925; IEA
- sky (skywalker): located in, EXP PMID:21458671; IEA
- TSG101 (Tumor susceptibility gene 101): located in, NAS PMID:19571114
- Vps28 (Vacuolar protein sorting 28): located in, NAS PMID:19571114
- Vps37B (Vacuolar protein sorting 37B): located in, NAS PMID:19571114
- Vsp37A (Vacuolar protein sorting 37A): located in, NAS PMID:19571114
- wls (wntless): located in, EXP PMID:16678096; IDA PMID:18160348; EXP PMID:18193032; EXP PMID:18193037; 2 more

Genes annotated directly: is active in, IBA (15):
- Snx1 (Sorting nexin 1)
- Rme-8 (Receptor mediated endocytosis 8)
- CG34133 (uncharacterized protein)
- blow (blown fuse)
- CG5608 (uncharacterized protein)
- TBC1D5 (TBC1 domain family member 5)
- CenB1A (Centaurin beta 1A)
- g (garnet)
- Vps13 (Vacuolar protein sorting 13)
- Vps13D (Vacuolar protein sorting 13D)
- CG13784 (uncharacterized protein)
- Rab35 (Rab35)
- prd1 (pruning defect 1)
- Mvl (Malvolio)
- CG33096 (uncharacterized protein)

Genes annotated directly: located in, IEA (26):
- CG13516 (uncharacterized protein)
- Rab4 (Rab4)
- Vps60 (Vacuolar protein sorting 60)
- CG30196 (uncharacterized protein)
- CG13511 (uncharacterized protein)
- CG42565 (uncharacterized protein)
- CG32225 (uncharacterized protein)
- Vta1 (Vesicle trafficking 1)
- RhoBTB (Rho-related BTB domain containing)
- CG30269 (uncharacterized protein)
- lt (light)
- Vps25 (Vacuolar protein sorting 25)
- Vps20 (Vacuolar protein sorting 20)
- CG13559 (uncharacterized protein)
- Vps29 (Vacuolar protein sorting 29)
- CG32280 (uncharacterized protein)
- Past1 (Putative Achaete Scute Target 1)
- Trpml (Transient receptor potential cation channel, mucolipin)
- CG42566 (uncharacterized protein)
- CG13510 (uncharacterized protein)
- CG12645 (uncharacterized protein)
- Hmt-1 (Heavy metal tolerance factor 1)
- CG4250 (uncharacterized protein)
- CG30273 (uncharacterized protein)
- Vps53 (Vacuolar protein sorting 53)
- CG42638 (uncharacterized protein)

Complexes and other annotated entities (2):
- ESCRT-I complex, Vps37A variant: located in, NAS PMID:19571114
- ESCRT-I complex, Vps37B variant: located in, NAS PMID:19571114

Further genes annotated to more specific terms (68):
CG15012, path, CG6005, rho, Start1, Vps36, CG6051, Lamp1, Scamp, Rap2l, Vps2, wash, nSyb, HPS4, Rab5, hemo, CG6707, yl, Nhe3, ru, Ocrl, CG10435, shrb, Vamp7, Strump,
Snx21, Vps16A, tty, Snx3, dor, FAM21, car, CG4080, Lztr1, Rab11, ema, uif, Lrrk, CCDC53, Vps16B, Vps11, Sara, Bulli, acs, comm, CHMP2B, nuf, spin, Lamtor1, EMC5,
Gga, Npc1a, Wdr81, inaE, Rab7, dsb, mon2, Vps24, Vps4, pHCl-2, Rab14, SWIP, lsn, Vps39, S, CG5498, Chmp1, CG30423

GO term: endosome membrane
The lipid bilayer surrounding an endosome.
Identifier: GO:0010008
Synonyms: endosomal membrane
Parent terms: is a cytoplasmic vesicle membrane; is a bounding membrane of organelle; part of endosome
Child terms with annotated genes: ESCRT I complex (6); ESCRT II complex (3); ESCRT III complex (8); cytoplasmic side of endosome membrane (1); early endosome membrane (27); late endosome membrane (53); Vps55/Vps68 complex (2); endolysosome membrane (3); recycling endosome membrane (7); ESCRT IV complex (2)
